Organism: Rattus norvegicus
Source: Rat Genome Database disease ontology annotations
Evidence codes: ISO sequence orthology

Genes annotated directly (45):
- Adcy5 (adenylate cyclase 5): ISO from ClinVar PMID:11310626
- Ano3 (anoctamin 3): ISO from ClinVar PMID:25741868
- Atrx (ATRX, chromatin remodeler): ISO from ClinVar PMID:25741868
- Cacna1d (calcium voltage-gated channel subunit alpha1 D): ISO from ClinVar PMID:25741868
- Cacna2d1 (calcium voltage-gated channel auxiliary subunit alpha2delta 1): ISO from ClinVar PMID:25741868
- Cacna2d2 (calcium voltage-gated channel auxiliary subunit alpha2delta 2): ISO from CTD PMID:14660671
- Cbs (cystathionine beta synthase): ISO from ClinVar PMID:10338090
- Dhdds (dehydrodolichyl diphosphate synthase subunit): ISO from ClinVar PMID:25741868
- Dnase1l3 (deoxyribonuclease 1L3): ISO from ClinVar PMID:25741868
- Dock7 (dedicator of cytokinesis 7): ISO from ClinVar PMID:25741868
- Echs1 (enoyl-CoA hydratase, short chain 1): ISO from ClinVar PMID:25741868
- Eef1a2 (eukaryotic translation elongation factor 1 alpha 2): ISO from ClinVar PMID:25741868
- Ercc4 (ERCC excision repair 4, endonuclease catalytic subunit): ISO from ClinVar PMID:20221251
- Frrs1l (ferric-chelate reductase 1-like): ISO from ClinVar PMID:23056405
- Gabrg2 (gamma-aminobutyric acid type A receptor subunit gamma 2): ISO from ClinVar PMID:25741868
- Gfer (growth factor, augmenter of liver regeneration): ISO from ClinVar PMID:25741868
- Gnao1 (G protein subunit alpha o1): ISO from ClinVar PMID:32581362
- Hcfc1 (host cell factor C1): ISO from ClinVar PMID:28492532
- Kcna1 (potassium voltage-gated channel subfamily A member 1): ISO from ClinVar PMID:25741868
- Kif1a (kinesin family member 1A): ISO from ClinVar PMID:25741868
- Kif5a (kinesin family member 5A): ISO from ClinVar PMID:25741868
- Med27 (mediator complex subunit 27): ISO from ClinVar PMID:25741868
- Mocs1 (molybdenum cofactor synthesis 1): ISO from ClinVar PMID:25741868
- Ngly1 (N-glycanase 1): ISO from ClinVar PMID:24651605
- Nkx2-1 (NK2 homeobox 1): ISO from CTD; ISO from OMIM | susceptibility, ISO PMID:16220345
- Nus1 (NUS1 dehydrodolichyl diphosphate synthase subunit): ISO from ClinVar PMID:25741868
- Ogt (O-linked N-acetylglucosamine (GlcNAc) transferase): ISO from ClinVar PMID:25741868
- Opa1 (OPA1, mitochondrial dynamin like GTPase): ISO from ClinVar PMID:17722006
- Pafah1b1 (platelet-activating factor acetylhydrolase 1b, regulatory subunit 1): ISO from ClinVar PMID:11115846
- Pign (phosphatidylinositol glycan anchor biosynthesis, class N): ISO from OMIA PMID:15474685
- Pnkd (PNKD metallo-beta-lactamase domain containing): ISO from ClinVar PMID:15262732
- Polr3h (RNA polymerase III subunit H): ISO from ClinVar PMID:25741868
- RT1-Ba (RT1 class II, locus Ba): ISO PMID:17559688
- RT1-Bb (RT1 class II, locus Bb): ISO PMID:17559688
- RT1-Db1 (RT1 class II, locus Db1): ISO PMID:17559688
- Rtn4ip1 (reticulon 4 interacting protein 1): ISO from ClinVar PMID:25741868
- Sbds (Sbds, ribosome maturation factor): ISO from ClinVar PMID:12496757
- Scn2a (sodium voltage-gated channel alpha subunit 2): ISO from ClinVar PMID:18414213
- Shank3 (SH3 and multiple ankyrin repeat domains 3): ISO from ClinVar PMID:25741868
- Sox5 (SRY-box transcription factor 5): ISO from ClinVar PMID:25741868
- Spop (speckle type BTB/POZ protein): ISO from ClinVar PMID:25741868
- Srcap (Snf2-related CREBBP activator protein): ISO from ClinVar PMID:25741868
- Tpp1 (tripeptidyl peptidase 1): ISO from ClinVar PMID:11339651
- Vps13a (vacuolar protein sorting 13 homolog A): ISO PMID:11381253; ISO from ClinVar PMID:25741868
- Zbtb47 (zinc finger and BTB domain containing 47): ISO from ClinVar PMID:25741868

Genes annotated directly: ISO from ClinVar (8):
Nexmif Camk2b Deaf1 Sox6 Tars2 Nfia Gria3 Chd8

Further genes annotated to more specific terms (152):
Abat, Ache, Adipoq, Agtr1a, Aifm1, Apoa4, Atf2, Atf5, Bag1, Bax, Bche, Bcl2, Bdnf, Casp3, Casp8, Casp9, Cat, Cebpa, Cebpb, Chat, Cib1, Cnr1, Cnr2, Cntf, Creb1,
Crebbp, Ctsh, Cycs, Diablo, Dlg4, Dnah6, Drd1, Drd2, Drd3, Drd5, Dusp1, Dynlt1, E2f1, Egfr, Egr1, Eif2ak2, Elk1, Ep300, F2, Faah, Fas, Faslg, Foxp1, Gapdh, Gdnf,
Git1, Gja1, Glul, Gpr88, Gpx1, Gpx6, Grik2, Grin2a, Grin2b, Grm5, Gsr, Haao, Hap1, Hdac1, Hdac3, Hdac7, Hmgcr, Hnmt, Hpca, Hsf1, Hspa8, Htra2, Htt, Ift57, Ift88,
Igf1, Igf1r, Il6, Il6r, Ip6k2, Itpr1, Jph3, Kcnma1, Kdm5c, L1cam, Lep, Maoa, Maob, Map2, Map3k5, Mbp, Meg3, Mir132, Mir22, Mir222, Mir448, Mmp9, Msh2, mt-Co2, mt-Nd3,
Mtnr1a, Napepld, Ncor1, Nfe2l2, Nfkb1, Ngfr, Nog, Npy, Npy2r, Nrf1, Ogg1, Opa3, Optn, Parp1, Pcp4, Pde9a, Plcb3, Polg2, Polr2a, Ppard, Ppargc1a, Ppp1r1b, Ppp1r9a, Ppp3ca, Prkaa1,
Prkn, Prnp, Psmb9, Ptgs2, Qprt, Rcan1, Setdb1, Sin3a, Sirt1, Slc18a3, Slc1a2, Slc29a1, Sod2, Srsf6, Syne3, Tbp, Tcirg1, Tfam, Timp2, Trip10, Tug1, Ucp1, Ucp2, Xk, Xpo5,
Zdhhc13, Zdhhc17

Disease: choreatic disease
A movement disease characterized by brief, semi-directed, irregular movements that not repetitive or rhythmic, but appear to flow from one muscle to the next.
Identifier: DOID:12859
Synonyms: BCH; benign hereditary chorea; benign hereditary choreas; BHC; Chorea; Chorea Disorder
Parent terms: is a movement disease; is a Dyskinesias
Child terms with annotated genes: neuroacanthocytosis (3); paroxysmal nonkinesigenic dyskinesia 3 (1); mitochondrial DNA depletion syndrome 16B (1); paroxysmal nonkinesigenic dyskinesia 1 (1); Huntington's disease-like 2 (1); 3-methylglutaconic aciduria type 3 (2); Huntington's disease (146); Benign Familial Chorea (1); Childhood-Onset Chorea with Psychomotor Retardation (1); Brain-Lung-Thyroid Syndrome (1)
